Organism: Homo sapiens
Source: Probes & Drugs

Targets (5):
- CHRM1 (cholinergic receptor muscarinic 1): biochemical pActivity 9.4
- CHRM2 (cholinergic receptor muscarinic 2): biochemical pActivity 9.4
- CHRM3 (cholinergic receptor muscarinic 3): biochemical pActivity 9.4
- CHRM4 (cholinergic receptor muscarinic 4): biochemical pActivity 9.4
- CHRM5 (cholinergic receptor muscarinic 5): biochemical pActivity 9.4

Compound: VEDACLIDINE
